mRNA polyadenylation (GO:0006378)
Drosophila melanogaster, FlyEnrichr library GO Biological Process GeneRIF Predicted zscore

Set type: genes predicted for the term from their co-expression with genes already linked to it

Genes (97):
- Afti (Aftiphilin)
- ana1 (anastral spindle 1)
- AP-1gamma (Adaptor Protein complex 1, gamma subunit)
- ATP7 (ATP7)
- Atx2 (Ataxin-2)
- bab1 (bric a brac 1)
- bel (belle)
- bin3 (bicoid-interacting protein 3)
- Blm (Bloom syndrome helicase)
- bru1 (bruno 1)
- Bub1 (Bub1 kinase)
- bun (bunched)
- capu (cappuccino)
- Cdc7 (Cdc7 kinase)
- Cdk7 (Cyclin-dependent kinase 7)
- CG33791 (uncharacterized protein)
- chb (chromosome bows)
- Chd1 (Chromodomain-helicase-DNA-binding protein 1)
- CHES-1-like (Checkpoint suppressor 1-like)
- Cp110 (Centriolar coiled coil protein 110kDa)
- Crtc (CREB-regulated transcription coactivator)
- Cul3 (Cullin 3)
- cup (cup)
- CycT (Cyclin T)
- del (deadlock)
- dnc (dunce)
- dsh (dishevelled)
- E(bx) (Enhancer of bithorax)
- east (enhanced adult sensory threshold)
- exu (exuperantia)
- fs(1)h (female sterile (1) homeotic)
- fs(1)N (female sterile (1) Nasrat)
- ftz-f1 (ftz transcription factor 1)
- fwd (four wheel drive)
- G9a (G9a)
- Girdin (girdin)
- gish (gilgamesh)
- Gug (Grunge)
- gwl (greatwall)
- H (Hairless)
- Jarid2 (Jumonji, AT rich interactive domain 2)
- JIL-1 (JIL-1 kinase)
- jvl (javelin-like)
- Kdm4B (Lysine demethylase 4B)
- kis (kismet)
- larp (La related protein)
- lilli (lilliputian)
- Lkb1 (Lkb1 kinase)
- mahe (maheshvara)
- mask (multiple ankyrin repeats single KH domain)
- MCPH1 (Microcephalin)
- mei-P26 (meiotic P26)
- mib2 (mind bomb 2)
- milt (milton)
- Mrtf (Myocardin-related transcription factor)
- mud (mushroom body defect)
- Nedd4 (Nedd4)
- nej (nejire)
- Nf1 (Neurofibromin 1)
- Nost (Nostrin)
- orb (oo18 RNA-binding protein)
- osa (osa)
- osk (oskar)
- otu (ovarian tumor)
- ovo (ovo)
- Pcl (Polycomblike)
- Pdk1 (Phosphoinositide-dependent kinase 1)
- PDZ-GEF (PDZ domain-containing guanine nucleotide exchange factor)
- Pen (Pendulin)
- pum (pumilio)
- Ranbp21 (Ranbp21)
- raptor (raptor)
- RhoGAPp190 (Rho GTPase activating protein p190)
- rno (rhinoceros)
- Sec16 (Secretory 16)
- skd (skuld)
- slpr (slipper)
- smg (smaug)
- spen (split ends)
- spir (spire)
- SRPK (SR Protein Kinase)
- stx (stuxnet)
- sws (swiss cheese)
- Tlk (Tousled-like kinase)
- Tob (Transducer of ERBB2)
- toc (toucan)
- Topors (Topoisomerase I-interacting protein)
- tral (trailer hitch)
- twin (twin)
- Ubr3 (Ubr3 ubiquitin ligase)
- Unr (Upstream of N-ras)
- Usp7 (Ubiquitin-specific protease 7)
- vas (vasa)
- Vrp1 (Verprolin 1)
- Wnk (Wnk kinase)
- wts (warts)
- yem (yemanuclein)
